# EFM-192A

Organism: Homo sapiens
Source: Harmonizome dataset Klijn et al., Nat. Biotechnol., 2015 Cell Line Gene Expression Profiles
Set type: cell line
Association: gene-cell line associations by differential expression of gene across cell lines
Measurement: gene expression by RNA-seq

High expression (1014):
ANKRD40, RPL19P12, DERL1, RPL19, C8orf76, SPAG9, ZHX1-C8orf76, UTP23, TOB1, NAXD, ZNF704, SLC9D1, NME1-NME2, OTUD6B, UBE2Z, ZNF468, ARHGAP44, RNF139, NBN, NME2, SUDS3, PGAP3, ZHX1, MED1, ELAC2,
ACTA1, NME1, FAM91A1, RAB20, ZNF816, TMEM65, KIAA0513, ZNF28, KLHDC2, ZNF888, SCAF11, PREX1, PPM1H, SNF8, ATP5MC1, TM9SF2, CHAMP1, TYW2, ATAD2, MIEF2, OTUD6B-AS1, LUC7L3, NTAQ1, MAP2K4, ANKRD10,
ZNF816-ZNF321P, TBC1D31, ARHGAP35, RAD21-AS1, SQLE, USP38, ZNF321P, DPM1, ZNG1B, TOM1L1, CDC16, MOCS3, ZNF329, CWC25, CALCOCO2, WASHC5, CDK12, TATDN1, ZNF552, ZNF83, CISD3, TBK1, PIP4K2B, CCDC125, PCGF2,
COX11, ING1, N4BP3, MIR4728, FBXL5, RNF114, NDUFB9, TSKU, RARA, KPNA1, PBX1, ERBB2, RPS6KB1, EBAG9, STK24, BPGM, ATP9A, PSMB3, ABHD13, TMEM59, RPL23, FLII, SLC49A3, CGRRF1, PLEKHF2,
KAT7, ORMDL3, PLA2G12A, UBAC2, RAD21, LRATD2, STARD3, SCD, NSMCE2, ZNF624, ITPKC, TOB1-AS1, TOGARAM1, NANS, CARS2, PIK3R3, EAPP, ACTR10, PGCKA1, ZNF702P, PPM1A, PWWP2B, TFDP1, SLC38A1, STYX,
ARFGEF2, CASC3, RPL23P8, CLTC, TUBD1, EIF3H, BIVM-ERCC5, SKP1, LASP1, CPNE3, FBXL17, DRG2, TCEANC2, LOC100287808, GRB7, TRIM37, EGLN2, KBTBD7, COPS3, SERTAD3, PARS2, TOB2P1, TUBGCP3, RMDN1, DNAJC3,
LMCD1, TRPS1, CUL4A, ZBTB10, ALKBH5, ANAPC7, DCUN1D2, FAM151B, GSTM1, MED9, YIPF1, CLN8, DENND2D, MIDEAS, ZNF18, MIR4737, APPBP2, RAB4B-EGLN2, ERCC5, ZBTB42, USP24, RNF14, ESRP2, CA12, RAB22A,
TCAP, CENPU, DSCC1, CXXC5, PTRH2, SMG8, UGGT2, WDR26, WWP1, VAPB, FARP1, MSL1, CCDC97, ZSWIM7, LIG4, ATPAF2, DNAJC27-AS1, CFAP206, CAND1, MIEN1, CLOCK, PANK3, HEATR6, CLPTM1, GMFB,
FKBP3, ZMYND11, ZNF600, LRR1, BAG5, COMMD10, SMCR8, NCOR1, REEP5, RIPOR3, STAU1, DNM1L, WDR5B, ARSD, SRP54, RAE1, USP46, SRP72, PRKCD, WIPF2, GOLM1, EPN3, CENPBD2P, MAN1A2, SPOP,
RAB5B, CDS1, ZNF467, ZNF525, SREBF1, ECT2L, NAA30, DOCK9, MYORG, PSMD3, RMND5B, SNORA21, AP5M1, ARFIP1, PNCK, TRAPPC6B, SKA2, NINJ1, MMUT, PCCA, ZNF320, USP32, MMAA, LENG1, PRORP,
VPS52, TVP23B, CZIB, USP9X, MARVELD2, CDCP2, GPD1L, SLC22A5, RWDD2A, DHCR24, SAYSD1, LNX2, SMARCE1, CARD14, STXBP4, PHB1, ALG1L1P, RIPK1, PCTP, SAMD12, IQSEC1, ANXA2R, EMP2, SLC35B1, CNIH1,
PHEX, PTPN11, SBDS, LONP2, HECTD1, FBXL20, ARF6, ALG14, TEX30, LOC100131347, NAPA-AS1, PHACTR2, STX16, C2orf76, CASP7, PPM1D, SMARCD2, TTC4, MARVELD3, HACD2, BRMS1L, CACNB1, DIAPH3, ADIRF, NUDT9,
ZFP64, DHX40, PFDN4, MROH7-TTC4, PAF1, ZNF765, ABHD11, USP30, BLTP3B, HADH, CERS6, PHAX, UBXN4, HDAC11, VN1R1, STARD10, MIR1282, NRAV, PEBP1, YARS2, MFAP3, BCAS4, TTC9, UTP14C, VMP1,
ADIRF-AS1, SCP2, MED24, LOC100288798, DAAM1, ARID4A, IGIP, TINCR, DMPK, ZRANB1, FXYD3, CYB561, STX16-NPEPL1, LMOD1, PRKAB1, BICD1, SAP18, KIAA0232, GUSBP15, UQCC2, FUNDC1, GSK3A, MOB4, SLC35A1, CAPN2,
KLHL8, ZNF701, TRMT5, NEMF, MRPL13, BORCS7, GNPNAT1, TOP3A, MVK, DECR1, PPP1R37, NAPA, THTPA, SAR1B, NDUFAF6, SLC29A3, NEBL, ZNF813, CDC42BPA, CLIP1, AKTIP, BCAM, CORIN, TLK2, MIR548AA1,
ASB8, TBC1D9, KTN1, SCOC, MED29, UQCRBP1, STRN4, UFSP2, ADPRHL1, RGL2, ACKR2, GUCA1B, RASD1, CPT2, MIR548D1, TMED2, XRRA1, STRN3, TFAP2C, TMEM40, LRRCC1, SLC5A6, SEC16A, VPS37C, CSTF1,
MMAB, HCG25, PVT1, COX14, MCM9, PKP4, GNAT2, IRF2BP1, DRC3, SUCLA2, FBXO9, CCDC175, NDC1, TBC1D9B, ATP6AP1, ABCD3, BICDL3P, ACER3, SPTSSA, CDK16, PRICKLE4, ADSS2, DDX23, MICU2, CCDC87,
ECHDC2, SGPP1, EFCAB14, DDX55, TIGD2, LASP1NB, TMEM192, HPX, RANBP9, RAP2A, BFSP1, ZNF304, IRGQ, GLUL, ZNF845, LRBA, TAF7, MFAP3L, ATPAF1, OVGP1, QTMAN, YTHDC1, FGD3, SLC44A2, LOC124685,
BIVM, WNT4, DHTKD1, ING2, TAB2, PAK4, MAGIX, MCCC2, CSF1R, ARHGEF7, PSENEN, TGFB3, YIPF3, CACNA1H, MRPL27, MIR3610, RNF10, BRPF3, ARMH3, MPC1, BTBD9, ELMOD2, ZNF664, TPRN, RND1,
TMEM254, SUSD2, RBBP7, ALG11, MFSD8, RTF2, ZNF217, LOC100130746, POLN, SYNJ2BP, RBSN, CCDC47, SPOPL, FBXO34, ACSF2, IPO5, OCLN, RALB, GATA2, FRS2, RALGAPA1, IDI1, EFCAB14-AS1, EXOC5, JKAMP,
SLC39A9, ZSCAN12P1, ETV7, HIPK1, BRD8, LOC728752, FASN, MRFAP1, KIF3A, ABCC11, CAPN7, ANK3, ZNF652, UBE2V1, IBA57, USP43, DNAJC14, ZNF761, SMIM14, MRFAP1L1, ACOT1, HINT3, SERF2, IDI2-AS1, UPF3A,
NCOA3, NPEPL1, LRRC42, ZNF404, RAB18, DNAJC3-DT, RABGAP1, EMC2, EXOC1, CTNNA1, PARP2, SCAF1, ZNF611, TEAD3, S100A14, VPS13D, KPTN, TAPT1, ZNF260, PRSS27, POMZP3, CD24, GAB1, CEPT1, ZFYVE21,
SYNE4, EPPK1, ALDH3B2, SMG7, SCAF8, VAMP8, CSRP1, CACFD1, SCYL2, LRRC37A6P, IQGAP3, GLO1, SLC35D4, NBPF14, ETFDH, PSME1, LNX1, MAGI3, SDC1, MTIF3, PPP5C, KANSL2, TRIM23, MAGED2, PLXDC1,
TMEM184C, HEATR4, LYRM2, IFT70A, RUSC1, CACNA1I, GRHL1, GOLGA5, SLC25A1, ZNF155, EXOC6, PLCE1, EPM2A, DMWD, KLHDC9, CERS2, DDR1, GOLGB1, SMA4, ENTPD3, ZNF497, SPRYD7, CISH, RRAS, TPD52L1,
CMTM4, TEX14, KCTD15, SGMS2, TADA2B, TOM1L2, SEC22A, PDXDC1, AKAP11, DSTN, PRPSAP2, ZNF223, NRL, PURA, B3GALT4, ABCC5, LAMP1, CCAR1, ZNRF1, ROGDI, PDPK1, PITX1, FBXL3, KLHL28, SYAP1,
HTATSF1P2, ZNF137P, ZNF350, LOC100506634, SAP30L, H2BC20P, MIR4720, TRIM39, MTDH, FBXL19-AS1, GCOM1, CREB3L4, VPS8, GJD3, EXD2, IQCH-AS1, TRAPPC11, ARFGEF3, AKT1, TOMM70, ZNF425, CRIP2, PRXL2A, SNX2, POLE2,
TBC1D30, MIR4742, POLR2I, GSTM3, ZNF181, GPATCH1, CCDC154, HCFC2, RITA1, TATDN2, TRIM3, LDLRAD1, CNOT2, TMCC1, GDPD3, TTC21A, WWOX, ZNF776, PIP4K2C, AKT2, CHMP2A, SOCS4, CEACAM19, L2HGDH, SPHAR,
ALG5, ZNF148, SERTAD1, RBIS, IRX5, CIMAP2, WFS1, TSPYL1, GSDMB, TSPAN31, SACK1E, EMC3, DBP, TMBIM4, ZNF433, AKAP10, SNX4, ZNF565, GREB1, BAK1, FIP1L1, PEX1, TTYH1, MOAP1, TRAPPC2B,
CCDC6, PCMT1, SNX6, STK38, MTBP, TSC22D3, PAXX, DHRS7B, TP53INP1, TGM1, SNORD49A, SYPL1, ENY2, FAM177A1, ZNF547, ZFAND3, AHCYL1, AFTPH, THUMPD3, TAF11, METTL2A, WDR20, MIR9-3HG, PEDS1-UBE2V1, PHLDB3,
ZNF75D, NDUFC1, TIMM17A, PADI2, RACGAP1, TMEM11, CDKN3, VCF2, ZNF34, ZFYVE19, ZNF844, ALAD, UMPS, RNF6, ZNF461, CFAP53, TMEM165, ZNF234, CCDC30, LGALS8, ATOSA, S100A16, WWC3, NR1H2, STX17,
ZNF180, PDGFB, DIABLO, TMEM63B, TCP10L, TOP2A, HERC1, SAMD4A, MYLK3, TYW1B, LOC100129148, SLC41A2, IFT70B, COQ6, BRCC3, TMC4, PCID2, CIPC, MTERF3, YIPF6, SENP7, RILPL1, RABAC1, LSM14A, PPP2R2D,
OFD1, COPS4, URI1, POLK, RAB15, ERGIC1, TGFBR1, SCFD1, AP1G1, RARG, MRPS10, OTUD4, UBR2, ATG4A, SOS2, SNRNP35, TYW1, ALDH6A1, USF2, GAN, DDX46, UBL3, MAPK3, IGSF3, UTP18,
LOC93622, GRIP1, BLVRB, NECTIN4, TM9SF1, RHOV, CDC73, PRKCH, MYO9A, ZNF777, LOC100653061, PSMA3, PSMA3-AS1, ZNF613, CIDECP1, TCEANC, PHTF2, CLTB, SYNGR2, RSAD1, ODR4, GATA3, ARHGAP5, GLTP, SMG9,
BBS2, CRACR2B, BKGD, COA5, EXOC2, PEX11A, ZNF165, NEURL1B, DCAF4L1, DHCR7, SMC1A, JMY, OPA3, ZFX, COG3, ZNF226, SCAMP1, TBC1D17, HSD17B1, LYPD3, OCEL1, SETD1B, DCAF11, ARL1, LOC100506730,
TACO1, ATXN2, PLD6, UBQLN4, MAPKAPK5, SMYD2, LGALS8-AS1, ZNF805, RDH13, CACUL1, FBXO46, DHRS12, SLC46A3, ZNF410, TAF5L, RAB4A, TNFRSF10C, CAPS, FBXW11, RAB26, MAST2, RABIF, DNAJC9-AS1, CREB3, ARHGEF12,
PRRC1, ZNF480, ZNF710, USP46-DT, ZNF444, NSD1, ZNF649, NUDT16L1, TENT5B, MUC1, U2AF1L4, RUFY2, RPS26, POLR2B, SHTN1, SLC15A3, UQCRB, KDM3B, DDX20, CAPNS1, ATP5ME, PPA2, EPS8L1, NAIP, TIMM9,
ACSL1, XRCC1, WSB2, TRIAP1, VASN, NDFIP1, CLU, SYBU, ZBTB45, RAB3IP, FAM86JP, TMTC4, ZNF324, SULT2B1, DDX42, MIR555, CFAP126, SH3YL1, BBOF1, TMPRSS6, MACROH2A1, TMBIM6, GGN, C9orf163, UBN1,
TPM3P9, ECHS1, DBT, LMTK3, UBR1, RESF1, ARF1, CLMN, TNNC1, UQCC6, POC1B, WNT9A, FAF2, ZNFX1, MIR4761, PPT1, TPSG1, CENPQ, DAD1, SRSF9, PNKP, DYNLL2, OCIAD1, BLOC1S3, EIF2B1,
COMT, ZDHHC20, PPP1R13B, SLAIN2, ZHX2, AKT1S1, DDX27, SLC30A9, TDRD3, DNAAF2, LRRC69, ZNF274, PLEKHB2, TSTD1, FARS2, NDUFA3, C14orf93, C9orf152, UBE2M, DHRS1, MIR1204, RBM23, PCBD2, CRABP2, ZNF473,
C6orf47, ABCA12, ZNF446, SEC24A, FLCN, RABL3, MSMO1, SAXO6, H2BC8, NBPF10, PHF8, DMAC2L, LRRC41, SLC35A3, GRAMD2A, CHML, TRIB1, AP2S1, ZNF614, FAM47E, PRDX6, CDADC1, LUC7L2, SERF2-C15ORF63, H2BC18,
UBE2B, TXNDC16, LOC100507395, SNX27, PPP1R10, DMXL1, ZNF865, TTC13, AFF4, ZBTB22, SCFD2, ANXA9, ZRSR2, ATAD2B

Low expression (578):
UBA5, TGS1, RPS20, MINDY4, KCNRG, LRRC75B, ACAD11, SKAP2, SNORD20, KBTBD8, INMT-MINDY4, C8orf44, SDHAF3, MRPL53, PMS2CL, TRIM13, GSS, CBX3P2, TRIM4, VAC14-AS1, ZNF658, TMX4, TERF1, CCNDBP1, SIPA1,
PSPH, C20orf144, IL27RA, SOX7, UBE2G2, DHX35, TCEA1, KTI12, MEIS2, MRPL15, RBP5, AQP1, ARMC1, CPOX, SNHG6, CHCHD7, SNORD54, ZNF655, CSPP1, TTC21B, KANSL1-AS1, MAD1L1, MCMDC2, PGM1, TMEM44,
TMEM101, VCPIP1, RALY, LRRC37A2, TOMM34, COASY, MAP3K7CL, CCNO, NSMAF, HAUS6, TAS2R19, PBX4, ZC3H6, CACNA1A, RANGRF, PRKCA, SBSPON, TRPC4AP, CEP19, MCIDAS, GNAI1, GADD45A, CD320, VWA5A, TPCN2,
GRB2, CNTLN, LOC100131655, EDEM2, SPATA1, NME3, SPAG4, GRN, YTHDF3, HOXA3, GPRASP1, ACTL10, FAM222B, RDH5, NUP85, IFNAR2, UBASH3B, MEGF11, FOXK1, C1RL-AS1, CAD, ZBTB18, PRKCSH, LOC100506472, PLAG1,
ULK4, CEP162, ITPA, LYPLA1, SNORD87, DERL3, DENND5B, EMG1, CKMT2-AS1, CKMT2, LOC100506124, LTA4H, POLR2F, MACF1, TTPAL, CDK5RAP1, MTCL3, SLC25A35, SLC15A4, ANKMY2, DPP7, BPNT2, COPS5, PWP2, UBE2O,
IRF7, SSH2, SNRNP40, NPPA, DHRS11, CAPRIN1, ADPGK, ARRDC1-AS1, P2RX6, RPS21, TMEM68, COMMD9, AXIN2, MRPL10, RAB2A, ELAC1, MAP7D3, STXBP5L, PABPC1L, RPL29, SDCBP, TTLL4, PANK2, BRIP1, WDR12,
ZDHHC2, EXOG, MAST1, TCFL5, MTRFR, CDHR2, NOD1, SNORD14C, SNPH, HCG27, RAG2, RP9P, SATB1, TMEM39B, NAGPA, PLAT, CDK5RAP3, CRYBB2P1, QRICH1, CACNB2, SNORA5B, HNRNPF, DIPK2A, CTSA, PUM3,
HSD17B11, CCT6A, PROS1, RRS1, TTYH3, KDM4A, CCDC28B, ALOX12, PIGU, CREB5, WASH3P, AP5Z1, NR2F1, METTL21A, TRIM65, YBX1, MKLN1-AS, DISP2, HMGA1, CTNNBL1, SNORA53, MAP4K4, KANK3, NARF-IT1, PCIF1,
UBA52, CALR, ARAP1, POFUT4, C1RL, ADPGK-AS1, TPI1, LAT, CYP4V2, NELFCD, DCAF15, PSMA1, SLC38A10, EIF3F, CSNK1E, NUDT6, NT5C, TOP1MT, RNF122, FAM86DP, EFHD2, KBTBD2, SH2B3, BAG2, SLC35C1,
CMTM3, NEMP2, MEIS1, NAGS, WIPI2, ENO1, SLC30A1, MSN, COPS7B, TMEM225B, RPS28, SAP30BP, STK4, LRP4-AS1, AMZ2, PABPC1, KCNIP2-AS1, ZDHHC8, VPS28, FAM171A2, PLCB1, SF3A2, LOC654342, DUOX1, PSMG1,
NMB, AGO1, SF3A1, APAF1, NCR3LG1, PHB2, ARID5A, P3H1, GCDH, PRRT1, LDHB, ZNF436-AS1, CCDC90B, ACTR5, GNB3, KEAP1, GPRASP3, RILPL2, KHSRP, LIX1L, ZNF670, MAPRE2, CCDC82, LOC653160, SSR4P1,
ARL2-SNX15, RECQL, SPINDOC, FRMD8, NAV3, TREX1, WASH7P, PSMB2, SNORD67, CCDC77, TSPAN10, ZNF35, KDM4A-AS1, SNX11, GNB5, PLTP, PRKAR1B, TRMT1, SF3A3, KXD1, SNHG11, FKBP8, ITCH, WSB1, FLACC1,
NASP, FAM171A1, RRP1, DLEU2L, ZDHHC4, WDR4, CLIP2, PDE7A, CD83, RGS2, AMH, ARRDC3-AS1, KDM1A, GGA3, RP9, HYI, MALSU1, GRAMD1B, ST3GAL3, LOC400927, JAK3, ARMCX5-GPRASP2, DDOST, UBE4B, FBXL12,
FDXR, ZC3HAV1L, GLIPR1L1, RAD51L3-RFFL, C10orf143, MRGBP, GOSR2, PANK1, EXTL3, CLK1, CDPF1, SEMA3A, MYH7B, MYBPC3, ANKRD13C-DT, DPY19L1, LINC02693, MCF2L2, DBNL, RANBP1, SNHG16, ABHD6, TPST2, EFTUD2, PIGS,
ABHD14A, RAVER1, GARS1, HPS4, MTFMT, LOC554249, NUDT1, NOL9, LRCH3, CELF1, SIRPB2, KIF17, ANP32A, JPT1, ARMCX5, MYH16, SNORD45A, CAPRIN2, ADSL, RNF216, NAGPA-AS1, SPTBN1, VCF1, MPZ, DNM2,
AKAP3, MRI1, WNT3, EGFR, ATP6V1H, ELOF1, GPER1, BACH1, AMDHD2, KHDC1, CEP250, PODNL1, SCLY, KANSL1, BZW2, LRP12, TPP1, CAAP1, DUSP7, TRIM66, LOC171391, DERA, FAM87B, PRPSAP1, AKIRIN1,
TYMSOS, GPRASP2, GNA12, MIR4321, JOSD1, FGF2, DNTTIP1, TRABD, PORCN, DCAKD, CSKMT, SLC27A3, CBX3, RPS8, EIF6, TM4SF19, CDC37, TLE4, LOC100129518, SEC61G, THOP1, MIR3940, RPL11, RARRES1, OGFRP1,
PIANP, TBX19, ARAP1-AS2, ADRM1, GTF2H1, GNG4, SPDYE1, IFI27L2, GNA15, LSM5, PHKG1, LOC100506314, COLGALT1, DPH7, CDC27, TMEM94, CARM1, MED8, PHC1, LIMK1, UBL7, AEBP2, ZNRF2P1, ARSK, MFSD12,
PSMA7, DZIP1L, ACRV1, PRELID3A, LDHC, CHCHD2, DTD1, ETS1, RAD51D, MYO9B, DLG4, GDF11, ATIC, MAPK12, GLB1L2, AIMP2, DDX11-AS1, THOC5, DIDO1, BID, KIF18B, AVL9, RNF216P1, ANKRD36B, EEF2,
MCOLN1, NOP58, SUMF2, FRMD5, INTS2, GNL2, IFI16, PMAIP1, PHF14, AHCY, SZRD1, CHD7, ABCA15P, RRP1B, DPH3P1, DSTNP2, RPL13P5, RRP9, MUSTN1, FBXL13, DGUOK, THAP3, EOGT, IDH1-AS1, LOC286367,
MEIG1, RELT, RPS6, LOC100130219, GGH, SNORD103A, FBXO36, ARFGAP1, TMEM243, GAPDH, ITGB3BP, TYW3, NT5C3A, U2AF1, LOC100507460, CCDC85B, EIF3B, LOC100132352, FLOT2, GSTP1, TMEM35B, GNG5, KCNIP2, LOC100507053, MAFG-AS1,
C9orf43, ROBO3, CHST12, WRN, IFNGR2, TMEM256-PLSCR3, DPYSL3, SHBG, KLRG1, PITPNC1, DVL2, CNOT9, LRRC37B, BTBD2, UBOX5-AS1, LOC100506753, M6PR, OGFR, TMEM158, GMPPA, PDIA4, NFYC, SUZ12P1, DPYSL2, SLC25A32,
C2CD5, CCDC88A, MIAT, SNORD26, GATAD2A, GMIP, SLC39A14, GET4, STK40, AURKB, APOM, INTS13, NFE2L3, DCBLD2, DHX8, TXLNA, NEURL2, AK2, QTGAL, LOC100506476, SNHG17, LPCAT3, ORC1, ENOSF1, ZNF684,
NLRP1, TMEM200B, EMILIN2
